# protein kinase inhibitor activity

Organism: Candida albicans SC5314
Source: Gene Ontology annotations
Aspect: molecular function
Evidence codes: IBA biological aspect of ancestor; IEA electronic annotation

Binds to and stops, prevents or reduces the activity of a protein kinase.

Genes annotated directly (1):
- CAALFM_C405330CA (uncharacterized protein): enables, IEA; IBA

Further genes annotated to more specific terms (4):
BCY1, CAALFM_C405970WA, KEL1, SOL1

Identifier: GO:0004860
Parent terms: is a kinase inhibitor activity; is a protein kinase regulator activity
Child terms with annotated genes: protein serine/threonine kinase inhibitor activity (4)
